Organism: Homo sapiens
Source: MSigDB 2026.2.Hs, Human Phenotype Ontology

Members (12):
SMARCE1 PIK3CA PDGFB TERT NF2 SMO ACTN2 BAP1 AKT1 SUFU SMARCB1 TRAF7

Gene set: HP_WEAK_EXTRAOCULAR_MUSCLES
Weak extraocular muscles
Exact source: HP:0007715
